Organism: Homo sapiens
Source: Enrichr library lncHUB lncRNA Co-Expression
Set type: genes whose expression correlates most with the named gene across public RNA-seq samples
Resource: https://amp.pharm.mssm.edu/lnchub/

Genes (100):
PDE10A, CIDEB, MYOCOS, ADRA1B, COXFA4L2, PLOD2, CP, MAP3K7CL, NPHP3-ACAD11, BNIP3, NNMT, ANKRD33B, PPDPFL, NOL3, ATP8B3, EGLN3, ACSM5, PCSK6, RAB42, SLC5A9, CFI, SRFBP1, ACAD11, AGBL3, MAP7D2,
ANGPTL4, ENPEP, PRIMA1, HPS3, SORCS3, SLC28A1, TGFA, PHKA2, TCN2, LRRC41, NR3C1, KHK, TUBA3D, PPP1R3C, SLC6A3, IKBIP, SYNPO, GSG1L2, GLRX, C19orf67, NRP1, RBP5, FBXO17, C5orf46, SLC2A5,
CDK18, BCKDK, PLSCR5, CES4A, TMEM140, SLC37A4, CFAP96, COL23A1, GALNT14, CD70, KRABD3, ALPK2, SEMA5B, MTCP1, SLC39A14, PGF, TM4SF18, GAL3ST1, KMO, SERPINF2, FBXO16, SMIM3, SPAG4, INSIG2, BHMT2,
IL1R2, CGREF1, SPINK13, ENPP3, DDX41, ZNF395, TRIM55, RBKS, TNIP1, HILPDA, LOX, SEC14L6, HSD3B7, TREX2, PNCK, TMCC1, CMC4, PREX2, ABLIM3, TGFBI, NR1H4, TLR3, NUTM1, SLC15A4, TMEM37

Gene list: LINC01127
